Organism: Homo sapiens
Source: Enrichr library WikiPathways 2016
Set type: genes taking part in a curated pathway
Resource: http://www.wikipathways.org/index.php/Download_Pathways

Genes (50):
- ABCB1 (ATP binding cassette subfamily B member 1)
- ABCG2 (ATP binding cassette subfamily G member 2 (JR blood group))
- ABL1 (ABL proto-oncogene 1, non-receptor tyrosine kinase)
- ANXA2R (annexin A2 receptor)
- BBX (BBX high mobility group box domain containing)
- BCL11A (BCL11 transcription factor A)
- BCR (BCR activator of RhoGEF and GTPase)
- CASZ1 (castor zinc finger 1)
- CCND3 (cyclin D3)
- CDK6 (cyclin dependent kinase 6)
- CDKN1B (cyclin dependent kinase inhibitor 1B)
- CPEB4 (cytoplasmic polyadenylation element binding protein 4)
- CSF1R (colony stimulating factor 1 receptor)
- EPO (erythropoietin)
- FLT1 (fms related receptor tyrosine kinase 1)
- FOXO3 (forkhead box O3)
- GAB1 (GRB2 associated binding protein 1)
- GAB2 (GRB2 associated binding protein 2)
- GADD45A (growth arrest and DNA damage inducible alpha)
- HMGB2 (high mobility group box 2)
- IGF2BP1 (insulin like growth factor 2 mRNA binding protein 1)
- KIT (KIT proto-oncogene, receptor tyrosine kinase)
- LYL1 (LYL1 basic helix-loop-helix family member)
- LYN (LYN proto-oncogene, Src family tyrosine kinase)
- MAP2K6 (mitogen-activated protein kinase kinase 6)
- MAVS (mitochondrial antiviral signaling protein)
- MYC (MYC proto-oncogene, bHLH transcription factor)
- NOL4L (nucleolar protein 4 like)
- NOP2 (NOP2 nucleolar protein)
- NSD1 (nuclear receptor binding SET domain protein 1)
- PDGFRA (platelet derived growth factor receptor alpha)
- PDGFRB (platelet derived growth factor receptor beta)
- PEX14 (peroxisomal biogenesis factor 14)
- PIM1 (Pim-1 proto-oncogene, serine/threonine kinase)
- PIM2 (Pim-2 proto-oncogene, serine/threonine kinase)
- PRKACA (protein kinase cAMP-activated catalytic subunit alpha)
- PTP4A2 (protein tyrosine phosphatase 4A2)
- PVT1 (Pvt1 oncogene)
- RAB36 (RAB36, member RAS oncogene family)
- RPS6KA1 (ribosomal protein S6 kinase A1)
- SKP2 (S-phase kinase associated protein 2)
- SLC4A10 (solute carrier family 4 member 10)
- SLC4A7 (solute carrier family 4 member 7)
- SLC50A1 (solute carrier family 50 member 1)
- SLC6A14 (solute carrier family 6 member 14)
- SLC7A3 (solute carrier family 7 member 3)
- SPRED1 (sprouty related EVH1 domain containing 1)
- SPRED2 (sprouty related EVH1 domain containing 2)
- TRIM28 (tripartite motif containing 28)
- ZC3HAV1 (zinc finger CCCH-type containing, antiviral 1)

Gene list: Imatinib Resistance in Chronic Myeloid Leukemia Homo sapiens WP2946
